# DOK2

Organism: Homo sapiens
Source: Enrichr library BioPlex 2017
Set type: proteins that physically interact with the named protein or belong to its complex
Resource: http://bioplex.hms.harvard.edu/

Genes (11):
- EVI2A (ecotropic viral integration site 2A)
- PLCG1 (phospholipase C gamma 1)
- NCK2 (NCK adaptor protein 2)
- PLEKHO1 (pleckstrin homology domain containing O1)
- LANCL2 (LanC like glutathione S-transferase 2)
- TMEM38A (transmembrane protein 38A)
- COQ8A (coenzyme Q8A)
- FAM120B (family with sequence similarity 120 member B)
- MINDY3 (MINDY lysine 48 deubiquitinase 3)
- CENPM (centromere protein M)
- HVCN1 (hydrogen voltage gated channel 1)
